# monoclonal gammopathy of uncertain significance

Organism: Homo sapiens
Source: Alliance of Genome Resources disease annotations
Evidence codes: IAGP association of genotype and phenotype; IDA direct assay; IEA electronic annotation

A blood protein disease that is characterized by the presence of an abnormal protein called monoclonal protein in the blood.

Associated genes (3):
- NEFH (neurofilament heavy chain): implicated, IDA PMID:12536221
- MYD88 (MYD88 innate immune signal transduction adaptor): implicated via orthology, IEA based on Myd88 (Mmu)
- CTLA4 (cytotoxic T-lymphocyte associated protein 4): implicated, IAGP PMID:11167807

Further genes annotated to more specific terms (2):
IL1A, IL1RN

Identifier: DOID:7442
Synonyms: benign monoclonal gammopathies; benign monoclonal gammopathy; MGUS; monoclonal gammopathy of undetermined significance
Parent terms: is a plasma cell neoplasm; is a Paraproteinemias; is a Hypergammaglobulinemia
Child terms with annotated genes: Schnitzler syndrome (2)
